Organism: Homo sapiens
Source: DisGeNET, all sources
Class: Disease or Syndrome

Score 0.3 or more (2):
GAA, TNNT2

Score 0.1 to 0.3 (6):
- CFH (complement factor H)
- HTRA1 (HtrA serine peptidase 1)
- SI (sucrase-isomaltase)
- VEGFA (vascular endothelial growth factor A)
- MGAM (maltase-glucoamylase)
- ARMS2 (age-related maculopathy susceptibility 2)

Score below 0.1, mostly text-mined (186):
AMD1, AMD1P2, KDR, APOE, PLXNA2, CFB, CRP, SERPINF1, PGF, RPE, CCL2, CCR2, C3, CX3CR1, ELF3, ELN, FLT1, G6PC1, IGF2R, SKIC2, PRKAG2, AAVS1, SERPING1, ACE, GLA,
IDUA, IGF1, IL6, IL10, MAN2B1, NFE2L2, PON1, SOD1, SOD2, ELOVL4, TLR3, TNF, TFEB, HMCN1, NAT2, ACTB, ACTN3, ADM, PARP1, AGL, AHR, ALB, ANG, ANPEP, XIAP,
APOA1, APRT, ARSB, BDNF, CALCR, CALR, CD59, CETP, CCR1, CCR3, CNTF, COL8A1, CP, CPT2, DES, DHFR, NQO1, EPO, ERCC6, F2, F10, EFEMP1, FCGR3A, FCGR3B, FECH,
FHL1, FN1, FPR1, FUT1, GALC, GAS6, GBE1, MSTN, SFN, CXCL1, GSTP1, GSTZ1, GYG1, CFHR2, HIF1A, IDS, CFI, IGFALS, IL1B, CXCL8, IL17A, CXCL10, ITGAM, LAMP2, LIPC,
LPA, LRP5, MAP2, MFAP1, MFGE8, CXCL9, MME, MMP9, MT-ND5, MYP2, NGF, NPPB, SERPINA1, PPARA, PPARG, MAPK3, RAD51B, PRPH2, RYR1, CCL11, CXCL6, CXCL5, CXCL12, SLC6A8, STC1,
TFR2, TIMP3, TNXB, TRAF6, TTR, UGT1A, VIM, VLDLR, VWF, ZFP36, CXCR4, NELFE, FZD4, RIPK1, STBD1, ADIPOQ, ABCG1, SEMA3E, ATP6AP2, AKR1A1, ARIH2, CXCL13, SLCO1B1, CFHR4, PPARGC1A,
KERA, IKZF2, DKK1, SLC16A8, SLC17A5, HPLH1, HPGDS, TBK1, PIK3R4, ANGPTL4, DDIT4, UGT1A10, UGT1A8, UGT1A7, UGT1A6, UGT1A5, UGT1A9, UGT1A4, UGT1A1, UGT1A3, CCDC40, APOM, PNPLA2, SLURP1, PLEKHA1,
FKBPL, CIAO3, ARMC9, ACAD10, COL18A1, NLRP3, C1QTNF5, ASPM, TEC, C20orf181, LINC01672

Disease: Glycogen storage disease type II
UMLS: C0017921
